Sertraline hydrochloride
Homo sapiens, DSigDB

Evidence: text mining of abstracts

Genes named with it (15):
- AATF (apoptosis antagonizing transcription factor): PMID 22575097, 23438937, 21189834, 21189834, 21328305
- BDNF-AS (BDNF antisense RNA): PMID 24605128, 20854930, 21749907, 21749907, 24702987, 24702987
- CDT1 (chromatin licensing and DNA replication factor 1): PMID 22510699, 23468867, 23468867, 22367658, 22157679, 23273999
- CYGB (cytoglobin): PMID 21823671, 21124313, 23929629, 22123153, 21861666, 24525634
- CYP2B6 (cytochrome P450 family 2 subfamily B member 6): PMID 21928040, 21928040, 21928040, 23608137, 23929629
- CYP2C8 (cytochrome P450 family 2 subfamily C member 8): PMID 20400659, 21192151, 20468063, 20468063, 20233192, 20233192
- DDR2 (discoidin domain receptor tyrosine kinase 2): PMID 24289761, 23054716, 21041614, 21724265, 21996025, 23164370
- HTR4 (5-hydroxytryptamine receptor 4): PMID 21808255, 22266492, 21760962, 22358101, 23605003, 23469329
- HTT (huntingtin): PMID 21962566, 22529904, 21981418, 23145795, 23145795, 21465243
- IL10 (interleukin 10): PMID 24150249, 23201587, 22797111, 23896940, 24121064
- IL6 (interleukin 6): PMID 22516310, 23813968, 24150249, 23201587, 21665007, 21665007
- MAOB (monoamine oxidase B): PMID 20636198, 22414078, 20680187, 24294483, 22018419, 20566438
- NAA20 (N-alpha-acetyltransferase 20, NatB catalytic subunit): PMID 23390005, 20051130, 23750468, 24417601, 23796482
- P2RY2 (purinergic receptor P2Y2): PMID 19549114, 23813968, 22885912, 23904053, 23615118, 23260229
- PRDX2 (peroxiredoxin 2): PMID 21699488, 22931138, 21371263, 23340506, 24103847, 20457874
